# lnc-MMP2-2

Organism: Homo sapiens
Source: LncTarD

Positively regulated targets (1):
- MMP2 (matrix metallopeptidase 2): Lung cancer, cell migration(+);cell invasion(+); PMID 30256540
